Gene set: vulvaless WBPhenotype:0000698
Species: Caenorhabditis elegans
Database: WormEnrichr library Phenotypes WormBase 2018
Set type: genes associated with a phenotype

Genes (76):
abc-1, air-2, bar-1, cbp-1, cdt-2, CE7X_3.2, ced-10, ceh-20, cnk-1, cog-1, dcp-66, dep-1, din-1, dpy-22, dve-1, elac-2, eps-8, F26E4.2, F59G1.10, F59G1.12, F59G1.13, F59G1.4, gon-2, gon-4, ham-3,
hlh-2, hmg-1.2, hpl-2, let-23, let-418, let-60, let-92, lin-1, lin-10, lin-11, lin-12, lin-15A, lin-2, lin-24, lin-25, lin-26, lin-29, lin-3, lin-31, lin-33, lin-39, lin-4, lin-45, lin-49, lin-7,
lsy-12, mek-2, mig-2, mob-1, mog-4, mpk-1, nekl-2, nhr-25, nhr-91, pbrm-1, rbm-28, rbr-2, rsp-1, rsp-6, rsr-1, sdc-2, sem-5, sos-1, spd-2, stu-15, stu-3, stu-8, sur-2, sur-6, uba-2,
zyg-1
